# Cerebellar ataxia-hypogonadism syndrome ORPHA:1173

Organism: Homo sapiens
Source: Enrichr library Orphanet Augmented 2021
Set type: genes associated with a disease
Resource: http://www.orphadata.org/

Genes (102):
- MRTFA (myocardin related transcription factor A)
- CHPF2 (chondroitin polymerizing factor 2)
- RANBP3 (RAN binding protein 3)
- TMEM259 (transmembrane protein 259)
- XPO6 (exportin 6)
- FZR1 (fizzy and cell division cycle 20 related 1)
- EDC4 (enhancer of mRNA decapping 4)
- EML3 (EMAP like 3)
- INTS1 (integrator complex subunit 1)
- ARHGEF18 (Rho/Rac guanine nucleotide exchange factor 18)
- MAP1S (microtubule associated protein 1S)
- ZNF335 (zinc finger protein 335)
- PHRF1 (PHD and ring finger domains 1)
- RNF31 (ring finger protein 31)
- DNM2 (dynamin 2)
- CCM2 (CCM2 scaffold protein)
- RAPGEF1 (Rap guanine nucleotide exchange factor 1)
- SLC38A10 (solute carrier family 38 member 10)
- GRK2 (G protein-coupled receptor kinase 2)
- ARFGAP1 (ARF GTPase activating protein 1)
- ZBTB17 (zinc finger and BTB domain containing 17)
- MAPK8IP3 (mitogen-activated protein kinase 8 interacting protein 3)
- ARHGEF1 (Rho guanine nucleotide exchange factor 1)
- POLRMT (RNA polymerase mitochondrial)
- SART1 (spliceosome associated factor 1, recruiter of U4/U6.U5 tri-snRNP)
- WDR81 (WD repeat domain 81)
- STARD3 (StAR related lipid transfer domain containing 3)
- SUN2 (Sad1 and UNC84 domain containing 2)
- DPP9 (dipeptidyl peptidase 9)
- CSNK1G2 (casein kinase 1 gamma 2)
- BRAT1 (BRCA1 associated ATM activator 1)
- CIC (capicua transcriptional repressor)
- PACS1 (phosphofurin acidic cluster sorting protein 1)
- DENND4B (DENN domain containing 4B)
- ATP13A1 (ATPase 13A1)
- USP20 (ubiquitin specific peptidase 20)
- TECPR1 (tectonin beta-propeller repeat containing 1)
- FAAP100 (FA core complex associated protein 100)
- PNPLA6 (patatin like domain 6, lysophospholipase)
- ATG2A (autophagy related 2A)
- HGS (hepatocyte growth factor-regulated tyrosine kinase substrate)
- PKN1 (protein kinase N1)
- PCNX3 (pecanex 3)
- ZNF646 (zinc finger protein 646)
- DCAF15 (DDB1 and CUL4 associated factor 15)
- MED25 (mediator complex subunit 25)
- MYO9B (myosin IXB)
- DGKZ (diacylglycerol kinase zeta)
- ZC3H3 (zinc finger CCCH-type containing 3)
- OGFR (opioid growth factor receptor)
- MAD1L1 (mitotic arrest deficient 1 like 1)
- REXO1 (RNA exonuclease 1 homolog)
- RAVER1 (ribonucleoprotein, PTB binding 1)
- POLG (DNA polymerase gamma, catalytic subunit)
- XAB2 (XPA binding protein 2)
- PLEC (plectin)
- GLI4 (GLI family zinc finger 4)
- TSC22D4 (TSC22 domain family member 4)
- MYH9 (myosin heavy chain 9)
- SBF1 (SET binding factor 1)
- PPP1R12C (protein phosphatase 1 regulatory subunit 12C)
- TLN1 (talin 1)
- PLEKHM2 (pleckstrin homology and RUN domain containing M2)
- SEPTIN9 (septin 9)
- CPSF1 (cleavage and polyadenylation specific factor 1)
- AP2A1 (adaptor related protein complex 2 subunit alpha 1)
- PPP1R9B (protein phosphatase 1 regulatory subunit 9B)
- LZTR1 (leucine zipper like post translational regulator 1)
- ARAP1 (ArfGAP with RhoGAP domain, ankyrin repeat and PH domain 1)
- STK11IP (serine/threonine kinase 11 interacting protein)
- ARHGEF2 (Rho/Rac guanine nucleotide exchange factor 2)
- DGKQ (diacylglycerol kinase theta)
- USP19 (ubiquitin specific peptidase 19)
- PIP5K1C (phosphatidylinositol-4-phosphate 5-kinase type 1 gamma)
- INTS15 (integrator complex subunit 15)
- MED15 (mediator complex subunit 15)
- GIT1 (GIT ArfGAP 1)
- PPP6R1 (protein phosphatase 6 regulatory subunit 1)
- AP5Z1 (adaptor related protein complex 5 subunit zeta 1)
- SBNO2 (strawberry notch homolog 2)
- TEKTIP1 (tektin bundle interacting protein 1)
- SIPA1 (signal-induced proliferation-associated 1)
- GAK (cyclin G associated kinase)
- RNF166 (ring finger protein 166)
- NDOR1 (NADPH dependent diflavin oxidoreductase 1)
- SYMPK (symplekin scaffold protein)
- TRPC4AP (transient receptor potential cation channel subfamily C member 4 associated protein)
- CLCN7 (Cl-/H+ antiporter 7)
- CABIN1 (calcineurin binding protein 1)
- AMPD2 (adenosine monophosphate deaminase 2)
- RNF216 (ring finger protein 216)
- DHX38 (DEAH-box helicase 38)
- LMF2 (lipase maturation factor 2)
- GGA3 (golgi associated, gamma adaptin ear containing, ARF binding protein 3)
- SUPT5H (SPT5 homolog, DSIF elongation factor subunit)
- E4F1 (E4F transcription factor 1)
- EXOC7 (exocyst complex component 7)
- CLASRP (CLK4 associating serine/arginine rich protein)
- TUBGCP6 (tubulin gamma complex component 6)
- PITPNM1 (phosphatidylinositol transfer protein membrane associated 1)
- TYK2 (tyrosine kinase 2)
- LRCH4 (leucine rich repeats and calponin homology domain containing 4)
